tooth agenesis
Xenopus tropicalis, Alliance of Genome Resources disease annotations

A tooth disease characterized by failure to develop one or more missing teeth.

Identifier: DOID:0050591
Synonyms: familial tooth agenesis; hypodontia; oligodontia; reduced number of teeth; selective tooth agenesis
Parent terms: is a Tooth Abnormalities
Child terms with annotated genes: ADULT syndrome (1); anodontia (20)
Evidence codes: IEA electronic annotation

Associated genes (9):
- bmp2 (bone morphogenetic protein 2): implicated via orthology, IEA based on BMP2 (Hsa)
- bmp4 (bone morphogenetic protein 4): implicated via orthology, IEA based on BMP4 (Hsa)
- eda (ectodysplasin A): implicated via orthology, IEA based on EDA (Hsa)
- lrp6 (LDL receptor related protein 6): implicated via orthology, IEA based on LRP6 (Hsa)
- msx1 (msh homeobox 1): implicated via orthology, IEA based on MSX1 (Hsa), Msx1 (Mmu)
- pax9 (paired box 9): implicated via orthology, IEA based on PAX9 (Hsa), Pax9 (Mmu)
- tspear (thrombospondin-type laminin G domain and EAR repeats): implicated via orthology, IEA based on TSPEAR (Hsa)
- wnt10a (Wnt family member 10A): implicated via orthology, IEA based on WNT10A (Hsa)
- wnt10b (Wnt family member 10B): implicated via orthology, IEA based on WNT10B (Hsa)

Further genes annotated to more specific terms (18):
- antxr1 (ANTXR cell adhesion molecule 1)
- nfkbia (NFKB inhibitor alpha)
- shh (sonic hedgehog)
- mmp13l (matrix metallopeptidase 13 (collagenase 3) like)
- ikbkg (inhibitor of nuclear factor kappa B kinase subunit gamma)
- mmp9.2 (matrix metallopeptidase 9 gene 2)
- pitx2 (paired like homeodomain 2)
- edaradd (EDAR associated via death domain)
- gli3 (GLI family zinc finger 3)
- edar (ectodysplasin A receptor)
- polr3gl (polymerase (RNA) III (DNA directed) polypeptide G (32kD)-like)
- polr3a (polymerase (RNA) III (DNA directed) polypeptide A, 155kDa)
- kdf1 (keratinocyte differentiation factor 1)
- lef1 (lymphoid enhancer binding factor 1)
- tp63 (tumor protein p63)
- hmgn2 (high mobility group nucleosomal binding domain 2)
- dkk1 (dickkopf WNT signaling pathway inhibitor 1)
- traf6 (TNF receptor associated factor 6)
